SUP-HD1
Homo sapiens, Harmonizome dataset COSMIC Cell Line Gene CNV Profiles

cell line derived from haematopoietic_and_lymphoid_tissue (Cancer Cell Line Encyclopedia)

Set type: cell line
Association: gene-cell line associations by copy number variation of gene across cell lines
Measurement: copy number variation by microarray

High copy number (2):
TYRP1 LINC00226

Low copy number (18):
MIIP, TNFRSF8, PVT1, MIR1204, MIR4790, CLDN14, BIRC2, BIRC3, MIR3675, BHLHE40, ARL8B, EDEM1, BHLHE40-AS1, CROCC, ELK2AP, IGHD, DEFA10P, IGHG1
